hair cell
Danio rerio, ZFIN single-gene phenotypes, by affected structure or process

Hair cell is a mechanoreceptor cell that is sensitive to movement of the hair-like projections (stereocilia and kinocilia) which relay the information centrally in the nervous system.

Identifier: ZFA:0009366
Synonyms: hair cells
Parent terms: is a mechanoreceptor cell
Child terms with annotated genes: hair cell posterior macula (14); hair cell anterior macula (24); auditory receptor cell (16); neuromast hair cell (80)
Aspect: zebrafish anatomy

Genes whose perturbation gives this phenotype (24):
- ap1b1 (adaptor related protein complex 1 subunit beta 1): (stereocilium bundle decreased width) ap1b1<t20325/t20325>; vo8Tg ZDB-PUB-130425-2; (sodium:potassium-exchanging ATPase complex mislocalised) ap1b1<tm246a/tm246a> ZDB-PUB-130425-2; (sodium:potassium-exchanging ATPase complex mislocalised) ap1b1<t20325/t20325> ZDB-PUB-130425-2
- atoh1a (atonal bHLH transcription factor 1a): (decreased amount) AB + MO4-atoh1a ZDB-PUB-061227-44
- atoh1b (atonal bHLH transcription factor 1b): (decreased amount) AB + MO1-atoh1b ZDB-PUB-061227-44
- atp6v1b2a (ATPase H+ transporting V1 subunit B2a): (apical side decreased amount) atp6v1ba<oi9/oi9> ZDB-PUB-240128-1; (lysosomal lumen acidification decreased process quality) atp6v1ba<oi9/oi9> ZDB-PUB-240128-1; (lysosome decreased acidity) atp6v1ba<oi9/oi9> ZDB-PUB-240128-1; 3 more
- atp6v1b2b (ATPase H+ transporting V1 subunit B2b): (decreased amount) AB + MO1-atp6v1b2 ZDB-PUB-190702-1
- ca15a (carbonic anhydrase XVa): (absent) RW + MO2-ca15a ZDB-PUB-170712-7
- ca2 (carbonic anhydrase 2): (absent) RW + MO3-ca2 ZDB-PUB-170712-7
- cdh23 (cadherin related 23): (stereocilium bundle splayed) cdh23<tj264/tj264> ZDB-PUB-150717-4
- clrn1 (clarin 1): (stereocilium bundle absent) clrn1<cwr1001/cwr1001> ZDB-PUB-150717-4; (stereocilium bundle shortened) clrn1<cwr1004/cwr1004> ZDB-PUB-150717-4; (stereocilium bundle splayed) clrn1<cwr1004/cwr1004> ZDB-PUB-150717-4; 7 more
- dcdc2b (doublecortin domain containing 2B): (decreased functionality) AB + MO3-dcdc2b ZDB-PUB-150121-4
- eya1 (EYA transcriptional coactivator and phosphatase 1): (decreased amount) eya1<tp85b/tp85b> ZDB-PUB-041202-4; (apoptotic) eya1<tm90b/tm90b> ZDB-PUB-060210-12; (apoptotic) eya1<t22744/t22744> ZDB-PUB-060210-12; 1 more
- gcm2 (GCM transcription factor 2): (decreased amount) gcm2<w40/w40> (AB) ZDB-PUB-140629-4
- get1 (guided entry of tail-anchored proteins factor 1): (basolateral plasma membrane decreased amount) get1<hi1482Tg/hi1482Tg> ZDB-PUB-151125-15; (presynaptic active zone organization decreased process quality) get1<hi1482Tg/hi1482Tg> ZDB-PUB-151125-15; (ribbon synapse has fewer parts of type hair cell synaptic vesicle) get1<hi1482Tg/hi1482Tg> ZDB-PUB-151125-15; 1 more
- grhl1 (grainyhead like transcription factor 1): (apoptotic process increased occurrence) AB + MO1-grhl1 ZDB-PUB-150422-3
- hnf1ba (HNF1 homeobox Ba): (mislocalised) hnf1ba<hi2169Tg/hi2169Tg> ZDB-PUB-061227-15
- ift122 (intraflagellar transport 122 homolog (Chlamydomonas)): (kinocilium disorganized) ift122<jj263/jj263> ZDB-PUB-160930-6; (kinocilium decreased length) ift122<jj263/jj263> ZDB-PUB-160930-6
- kremen1 (kringle containing transmembrane protein 1): (has extra parts of type neuromast) kremen1<nl10/nl10>; zf106Tg ZDB-PUB-160824-4
- nsfa (N-ethylmaleimide-sensitive factor a): (synaptic signaling decreased process quality) nsfa<st53/+>; nsfa<zf3929/+> ZDB-PUB-230408-44; (synaptic vesicle decreased object quality) nsfa<st53/st53> ZDB-PUB-230408-44; (ribbon synapse decreased amount) nsfa<st53/st53> ZDB-PUB-230408-44; 1 more
- pax5 (paired box 5): (mislocalised) AB + MO1-pax5 + MO2-pax5 + MO3-pax5 + MO4-pax5 + MO5-pax5 ZDB-PUB-061020-10; (apoptotic) AB + MO1-pax5 + MO2-pax5 + MO3-pax5 + MO4-pax5 + MO5-pax5 ZDB-PUB-061020-10
- pcdh15a (protocadherin-related 15a): (quality) pcdh15a<tc256e/tc256e> ZDB-PUB-060503-2; (stereocilium bundle direction) pcdh15a<psi7/psi7> ZDB-PUB-140813-4; (quality) pcdh15a<th263b/th263b> ZDB-PUB-060503-2; 1 more
- rbm24a (RNA binding motif protein 24a): (protruding out of macula utricle) rbm24a<sdu28/sdu28>; s356tTg ZDB-PUB-201011-7
- rerea (arginine-glutamic acid dipeptide (RE) repeats a): (quality) rerea<ru622/ru622> ZDB-PUB-060503-2
- slc17a8 (solute carrier family 17 member 8): (synaptic vesicle decreased amount) slc17a8<vo1/vo1> ZDB-PUB-080309-24
- top2b (DNA topoisomerase II beta): (stereocilium decreased length) AB + MO3-top2b ZDB-PUB-190615-9; (stereocilium decreased thickness) AB + MO3-top2b ZDB-PUB-190615-9; (stereocilium decreased amount) AB + MO3-top2b ZDB-PUB-190615-9; 3 more

Further genes annotated to more specific terms (92):
adcy1b, ak2, anos1a, arl13b, atp2b1a, atp6ap1b, atp6v0d1, atp6v1f, cacna1da, camk2g1, canx, cdc14aa, cdh2, cgnb, chm, cib2, cldn3c, clrn2, cog4, col17a1b, ctbp2l, dctn2, dmxl2, dusp14, dync2h1,
dzip1, ehd3, emx2, eya4, fgf3, fgfr1a, foxj1b, glulb, gpr156, grna, grxcr1a, hdac3, ifnlr1, ift46, ift54, ift70, ift88, irf7, itga8, kif3a, lhfpl5b, lman2la, lrp5, mib1, mir15a-1,
mir18a, msrb3, myo6a, myo6b, myo7aa, ndrg2, neurod1, neurog1, notch1a, ntn1a, pgk1, pi4kb, pleca, plecb, prox1a, prps1a, psmc3, ptpn11a, s1pr2, slc26a2, slc44a4, slc4a1b, slc4a2b, smpx, sox2,
synj1, thoc1, tmc1, tmc2a, tmem132e, tmie, tomt, trmu, trnt1, trrap, unm_ty85e, ush1c, ush1ga, vangl2, wars1, wdr35, yap1
